Organism: Drosophila melanogaster
Source: FlyBase phenotype annotations (phenotypic class, or the anatomical structure affected)

Genes whose perturbation gives this phenotype (1):
- vnd (ventral nervous system defective): vnd<6> (embryonic stage 11) PMID:17038517

Phenotype: Dd2 neuroblast
Neuroblast 2 of the dorsal deutocerebrum.
Identifier: FBbt:00005948
Parent terms: is a dorsal deutocerebral neuroblast
